cell trailing edge
Canis lupus familiaris, Gene Ontology annotations

The area of a motile cell opposite to the direction of movement.

Identifier: GO:0031254
Synonyms: back of cell; trailing edge
Parent terms: is a cellular anatomical structure
Child terms with annotated genes: uropod (7); cell trailing edge membrane (1)
Aspect: cellular component
Evidence codes: IEA electronic annotation

Genes annotated directly (1):
- PRICKLE1 (prickle planar cell polarity protein 1): is active in, IEA

Further genes annotated to more specific terms (7):
BST1, EZR, ICAM5, MYH9, PIP5K1B, PSTPIP1, QTRT1
